Organism: Homo sapiens
Source: ChEA3 tissue library, other lower GI
Content: genes co-expressed with the factor in samples of this tissue

Co-expressed genes (300):
HAPSTR1, GPN1, ZRANB1, ZNF512, SLC30A5, NUTM2D, SMURF1, FAM91A1, MGAT2, SMG1P6, ZNF337, NBPF1, TUBGCP3, EIF2AK3, ZNF518A, YTHDF3, AC068279.3, RP11-295P9.13, NBPF3, SMAD1, PARG, RPL23AP81, RP11-453E17.3, CASP8AP2, CERS6,
ZNF101P2, DIP2C-AS1, ENPP7P8, RP11-726G1.1, AC007326.1, ENPP7P10, BMS1, RP11-815J4.6, NFATC3, AC092835.2, ZNF267, STAT4, UHRF2P1, PHB1P12, MAL2, LRRC8B, PARGP1, TAF1, CD101, CSNK2A1, TAS2R12P, LRRC37A15P, TFRC, RP11-275F13.3, SCG3,
CTD-2116N17.1, AF011889.5, SCAMP1, RNF103, RPSAP41, RP4-777O23.3, RP11-146B14.1, GCOM1, RP11-119D9.4, CSPG4P11, KDM4E, CTC-527H23.1, KRT18P31, BMS1P2, ELOA, PRIM2, SMURF2, TTN, RP11-495P10.10, CSNK1A1, PDPR, CDH9, RPL23AP17, CH17-472G23.4, LINC03124,
RP11-15B24.5, SEC22B, RP11-23J9.7, RRN3P2, PTCHD3P1, AC002429.5, DONSON, RP11-55J15.2, NUTM2A, RP11-419C5.2, FOXN3, LDHAL6B, SPDYE2, TRIM39, SUGT1P1, TBC1D14, AC007875.2, CHRNB2, MYO1H, KRT18P63, RP11-266K4.1, RP11-50E11.2, FUT4, RP11-206L10.8, RP11-1305N21.3,
NT5C1B, RP11-248C1.3, OR2A1, RP11-62H7.3, BMS1P1, RP11-43F13.1, FAM90A2P, ENPP7P4, RP11-361M10.3, CC2D2B, RP1-152L7.5, RBBP4P2, RP11-848G14.2, RP11-576N17.3, CECR7, CEP164P1, SNRPCP4, RP11-1280N14.3, TRGV7, RPL30P2, BX004987.1, CTD-2083E4.5, RP11-723O4.3, MRPS31P4, RP11-144C15.1,
RNY4P13, SNRK, PPP1R2, SEC16B, PLGLB2, AC009120.3, RP11-611O2.3, ADRB3, CSNK1G1, RP11-496H1.1, RIOX1, MYOT, FAM91A3P, MRPS31P5, AC007283.4, SMURF2P1, SNX18P3, MAP2K1, CD99P1, ZNF550, DGKG, AP1B1P1, RP11-98J23.2, AC010547.9, GNRHR,
CDRT15, CTD-2649C14.1, ZNF761, KIZ, RP11-141C7.2, GANC, EAF1, FLVCR2, RPL3L, PRSS51, PIK3R6, DEFB109A, SMIM35, IFNWP19, ACKR5, DNM1P51, GAPDHS, NUTM2B, XXBAC-BPG181B23.6, RPS21P4, RFPL3S, IDS, ZNF705EP, CICP16, RPS9P1,
STRIP1, RP11-250H24.2, TPTE2, METTL17, AC093724.2, C3orf38, SIGLEC17P, OR8T1P, ZP3RP, RP11-83J16.3, RP11-903H12.5, CCDC150P1, CRHBP, LMO7, ANKRD18DP, UBE2L4, SVIL2P, OR52H2P, DEFB109D, CTC-250P20.2, RP11-128B16.5, ZBTB32, FMO2, MCTP2, TCAF2P1,
REP15, RP11-756A22.7, COCH, PDZK1, UBE2Q2P6, DFFBP1, DCP1A, HMGN2P28, TMEM238L, ENPP7P2, TMC3, MSH5-SAPCD1, PGBD4P3, RPL23AP30, ZNF831, FAM27B, RP11-307F22.2, BEND3P3, RP11-550I24.3, RP11-885B4.2, H3C1, CCDC196, CPSF1P1, CTB-20D2.1, RP11-64D22.5,
DNMT3L, PDXDC1, RP11-100G15.12, BMS1P17, TLX1, PCBP2P1, CTC-459F4.6, ST7, RP11-303G3.6, AP002884.2, PDPK2P, LINC00431, ULK4P1, AC130709.1, GPR65, OR5BK1P, PCBP2, SPTLC1P1, NUP210P3, MRPS6P2, SEPTIN14P19, BMS1P3, RP11-77K12.5, UNC119B, AC090958.5,
NUDT3, HNRNPA1P33, CH17-5A7.1, RPL23AP1, DUXAP9, GIMD1, RP11-382B18.5, FAM25G, AC010642.2, ESRRAP2, RP11-572F4.1, PNOC, RP11-433C9.3, CTD-2313N18.7, PDPK1, RPL23AP18, CALR4P, XKR7, MLEC, C5orf67, GREP1, RP11-96C23.11, RP11-403F21.4, H2BP2, RP11-403I13.4,
RP11-478C6.2, MYH1, KRT17P4, NLRP3P1, OOSP1, HCG27, RP11-369J21.13, DEFB109B, BP-2189O9.2, OR52V1P, RP11-402G3.5, UBE2L2, BP-2171C21.2, HNRNPA3P7, IMPA1P1, ZNF57, RP13-210D15.9, MTHFD1P1, C3orf85, RP5-875O13.7, KCNJ10, RP11-167N24.3, UOX, RP5-1059H15.1, OR56B4

Transcription factor: ZNF410 (zinc finger protein 410)
